Organism: Bos taurus
Source: Gene Ontology annotations
Aspect: molecular function
Evidence codes: IEA electronic annotation

Genes annotated directly (1):
- GMDS: enables, IEA

GO term: GDP-mannose 4,6-dehydratase activity
Catalysis of the reaction: GDP-alpha-D-mannose = GDP-4-dehydro-6-deoxy-alpha-D-mannose + H2O.
Identifier: GO:0008446
Parent terms: is a hydro-lyase activity
